telomerase inhibitor activity
Gallus gallus, Gene Ontology annotations

Binds to and stops, prevents or reduces the activity of telomerase.

Identifier: GO:0010521
Parent terms: is a enzyme inhibitor activity
Aspect: molecular function
Evidence codes: IBA biological aspect of ancestor; IEA electronic annotation

Genes annotated directly (4):
- TNKS (tankyrase): enables, IEA
- POT1 (protection of telomeres 1): enables, IBA; IEA
- TEN1 (TEN1 CST complex subunit): enables, IBA
- PINX1 (PIN2 (TERF1) interacting telomerase inhibitor 1): enables, IBA; IEA
